Organism: Homo sapiens
Source: Harmonizome dataset GO Biological Process Annotations 2025
Set type: biological process
Association: gene-biological process associations from curated gene annotations
Measurement: association by literature curation

Genes (9):
PRDM15, ESRRB, EVI2B, CDK2AP2, SMYD5, MLLT3, NCOA3, YME1L1, SFRP2

Gene list: regulation of stem cell division
Any process that modulates the frequency, rate or extent of stem cell division. (Gene Ontology, GO_2000035)
Link: http://amigo.geneontology.org/amigo/term/GO:2000035
